Organism: Homo sapiens
Source: ChEA3 tissue library, colon
Content: genes co-expressed with the factor in samples of this tissue

Co-expressed genes (300):
SGK1, ZMIZ1, SFMBT2, ETV6, PRDM1, LDLRAD4, KDM6B, RAPGEF1, NR4A2, ABCA1, GPR183, ZFP36, RP13-128O4.3, SUSD6, NR4A3, AKAP13, NFKB1, ZNF331, PNRC1, EDEM1, NFKBIZ, CAP2P1, TNFAIP3, SH2B3, HLA-DRA,
GPRIN3, HIVEP1, KLF6, SCN4B, NFKBIA, CD80, NANOGP4, TBC1D9, CCL3L1, MTRNR2L11, MPEG1, HLA-DMA, OR52J1P, GAB2, FCER1A, EP300, RP11-254B13.4, ZEB2, PFKFB3, HLA-DPB1, KLF3P1, AHR, CIITA, PLXDC2, AL049758.2,
NONOP2, EGR2, FOXO1, ADA2, PLAUR, DNAH1, TNRC18P1, CLEC4F, HLA-DQB1, DAPK1, IL1B, ZSWIM6, GTPBP1, ERN1, RPL32P1, FOXO3, RP11-34E5.4, NLRP3, MIDEAS, CHMP1B, CH17-8C20.5, HLA-DRB4, BMF, CCL3L3, FNIP2,
THBD, AC010733.5, PSMD8P1, C17orf107, EPB41L3, HIVEP2, KLHL6, FAM193A, DOCK10, HLA-DOA, SERPINB9, ATXN7, SLED1, MRPL37P1, CD83, KRTAP4-2, FCGR2C, IRS2, CXCR4, ZZEF1, QRSL1P3, RPS16P5, OTUD1, CCR5, FLT3,
NFATC2, HECA, PHACTR1, DUSP1, INSR, NFIL3, FRMD4B, RP11-404O13.4, RGS1, RP13-228J13.8, TET2, PPP1R15B, KLF9, TBC1D22A, HIPK1, PTGS2, ITSN2, LRP1, RLIMP1, C5orf58, RPS26P21, RP11-470B22.1, EMILIN2, BHLHE40, CCL3,
BACH1, MAFB, RP11-638I2.10, ARHGEF6, MTRNR2L10, NCOA1, MRC1, NDEL1, RP11-925D8.3, CREBBP, CCRL2, OR5B21, PTPRE, HLA-DPA1, HLA-DRB1, ASTL, LIPN, MTCYBP3, PTGER4, OR2T7, KCTD9P1, MARK2P8, STAB1, FPR3, MCL1,
NAMPT, CEBPD, HECTD4, STAT3, BRD4, AFF1, GAS7, FKBP5, RP11-444K7.8, RP11-12A2.1, STK17B, YPEL5, ZNF415P1, MTATP6P14, GPR132, ITPR1, MYO7B, TRAK1, RP11-153M7.1, CD86, PER1, LCP2, HLA-DRB9, IL1R1, PAG1,
GLUL, MYO9B, TPCN1, CCL4L2, MTCYBP23, RREB1, PIK3CG, MIDN, GCNT1P3, KMT2E, RPS23P8, MXD1, MYLIP, SH3PXD2A, AOAH, BCL2L11, FCGR2B, SATB1, EIF4EP1, ZC3H12A, CDCA4P2, KAT2B, CYRIA, SOCS3, CH507-42P11.8,
MTND5P32, GOLGA8N, ETV3, LRRFIP1, ELMO1, ADGRE4P, ATG2A, CRY2, IL10RA, DENND4A, CD1B, RP11-404F10.6, WDFY4, TET3, RASGEF1B, C10orf71, DISC1, CD1E, MTCO3P31, DPYD, CD93, ATP8B4, SRC, YPEL2, CCL22,
AC013264.1, ADAM28, KMT2C, SLAMF7, KIF13B, TEP1, KLF3, RP11-571F15.2, FZD5, PLA2G7, SIPA1L1, MS4A14, CSF1R, SMARCA2, MTND1P5, JMJD1C, TTC21A, GFRA2, EGR3, NCOR2, SLC15A3, KLF4, TESK1, PER2, HGSNAT,
KDM2A, FGD2, TTYH2, RNF19B, H6PD, SLC8A1, GS1-115G20.2, NCOA2, MAML3, SLAMF8, IRF8, G0S2, RIN2, CSRNP1, SAMHD1, ZNF516, PRDM2, CD163, WBP1L, SULF2, PPP1R15A, GNA13, HBEGF, LYST, IRAK3,
HLA-DPA2, CYSLTR2, RP11-1109M24.13, EEIG2, PELI2, MAP3K8, ATF3, FNBP1, LRRC18, ARHGAP31, MVB12B, PPTC7, MEF2A, SSH2, TBC1D8, UTRN, OR10J2P, LY75, RNF152, RP11-848G14.5, B3GNT5, NCKAP1L, ZNF710, ST8SIA4, RNF213

Transcription factor: FOSL2 (FOS like 2, AP-1 transcription factor subunit)
